Primary immunodeficiency with natural-killer cell deficiency and adrenal insufficiency
Homo sapiens, Orphanet rare diseases and associated genes

A rare DNA repair defect other than combined T-cell and B-cell immunodeficiencies characterized by intrauterine and postnatal growth retardation resulting in short stature, microcephaly, glucocorticoid deficiency, natural killer cell deficiency, and recurrent viral infections. Patients may also have increased susceptibility to cancer.

Identifier: ORPHA:75391
Parent terms: is a DNA repair defect other than combined T-cell and B-cell immunodeficiencies

Associated genes (1):
- MCM4 (minichromosome maintenance complex component 4): disease-causing germline mutation(s), PMID:22405088 PMID:22354170
